Organism: Caenorhabditis elegans
Source: WormEnrichr library Coexpression Predicted GO Biological Process 2018
Set type: genes predicted for the term from their co-expression with genes already linked to it

Genes (147):
- acr-8 (AcetylCholine Receptor)
- act-1 (Actin-1)
- act-5 (Actin)
- acy-1 (adenylate cyclase)
- acy-3 (adenylate cyclase)
- alp-1 (LIM zinc-binding domain-containing protein;PDZ and LIM domain protein Zasp)
- aqp-7 (Aquaporin-9)
- asb-2 (ATP synthase F(0) complex subunit B2, mitochondrial)
- asd-2 (K Homology domain-containing protein;RNA-binding protein asd-2)
- atf-4 (Transcription factor atf-4 homolog)
- atgp-1 (Aamy domain-containing protein;alpha-glucosidase)
- B0310.1 (uncharacterized protein)
- bar-1 (Beta-catenin/armadillo-related protein 1)
- bre-1 (GDP-mannose 4,6 dehydratase 1)
- C05C8.7 (mannose-6-phosphate isomerase)
- C14H10.3 (Pyridoxal-dependent decarboxylase domain-containing protein 1)
- C18B2.5 (G domain-containing protein)
- cal-5 (EF-hand domain-containing protein)
- ccch-1 (C3H1-type domain-containing protein)
- ceh-18 (Homeobox protein ceh-18;POU domain protein)
- clip-1 (CAP-Gly domain-containing linker protein 1 homolog)
- cpna-1 (Copine family protein 1)
- csq-1 (Calsequestrin)
- ctsa-2 (Carboxypeptidase)
- ctsa-3.1 (Serine carboxypeptidase ctsa-3.1)
- deb-1 (Vinculin)
- dlk-1 (Mitogen-activated protein kinase kinase kinase dlk-1)
- dpy-31 (Zinc metalloproteinase dpy-31)
- dyc-1 (Dystrophin-like protein 1)
- eff-1 (Protein kinase domain-containing protein)
- egl-13 (HMG box domain-containing protein;Transcription factor egl-13)
- egl-15 (Myoblast growth factor receptor egl-15;receptor protein-tyrosine kinase)
- egl-19 (Voltage-dependent L-type calcium channel subunit alpha)
- egl-44 (TEA domain-containing protein;Transcription enhancer factor-like protein egl-44)
- emb-9 (Collagen alpha-1(IV) chain)
- eps-8 (SAM domain-containing protein;SH3 domain-containing protein)
- exc-5 (DH domain-containing protein)
- exc-7 (RRM domain-containing protein)
- F11E6.8 (Protein kinase domain-containing protein;Serine-threonine/tyrosine-protein kinase catalytic domain-containing protein)
- F35H10.10 (G-protein coupled receptors family 3 profile domain-containing protein)
- F43B10.1 (EF-hand domain-containing protein)
- F44A2.5 (MIF4G domain-containing protein)
- fbl-1 (Fibulin-1)
- feh-1 (Amyloid beta A4 precursor protein-binding family B member 2-like;Protein Fe65 homolog)
- fkh-9 (Forkhead transcription factor fkh-9)
- fos-1 (Transcription factor fos-1)
- frm-3 (FYVE, RhoGEF and PH domain-containing protein 6;Moesin/ezrin/radixin homolog 1)
- fut-8 (Alpha-(1,6)-fucosyltransferase)
- gas-1 (putative NADH dehydrogenase)
- got-1.2 (Aspartate aminotransferase, cytoplasmic)
- gpa-17 (G Protein, Alpha subunit)
- gpd-2 (Glyceraldehyde-3-phosphate dehydrogenase 2)
- gsnl-1 (Gelsolin-like protein 1)
- haf-4 (ABC-type antigen peptide transporter)
- haf-9 (ABC-type antigen peptide transporter)
- ipp-5 (inositol-polyphosphate 5-phosphatase;putative type I inositol 1,4,5-trisphosphate 5-phosphatase)
- jph-1 (Junctophilin-1)
- K02G10.5 (Solute carrier organic anion transporter family member)
- kin-2 (cAMP-dependent protein kinase regulatory subunit)
- kin-29 (Serine/threonine-protein kinase kin-29)
- kin-36 (Protein kinase domain-containing protein)
- lev-1 (Acetylcholine receptor subunit beta-type lev-1)
- lev-11 (Levamisole resistant protein 11;Tropomyosin;Tropomyosin isoforms a/b/d/f;Tropomyosin isoforms c/e)
- lgc-34 (Neurotransmitter-gated ion-channel ligand-binding domain-containing protein)
- lgc-43 (Neurotransmitter-gated ion-channel ligand-binding domain-containing protein)
- mans-2 (Mannosyl-oligosaccharide 1,2-alpha-mannosidase mans-2)
- mca-2 (Calcium-transporting ATPase)
- mec-5 (uncharacterized protein)
- mlc-1 (Myosin regulatory light chain 1)
- mlc-2 (Myosin regulatory light chain 2)
- mlk-1 (Mitogen-activated protein kinase kinase kinase mlk-1)
- mrp-1 (ABC-type glutathione-S-conjugate transporter)
- mup-2 (Troponin T)
- myo-1 (Myosin-1)
- myo-3 (Myosin-3)
- nekl-3 (Serine/threonine-protein kinase nekl-3)
- nep-2 (Neprilysin-2)
- nhl-1 (RING finger protein nhl-1;RING-type domain-containing protein)
- nhr-31 (Nuclear hormone receptor family member nhr-31)
- nhx-2 (Na(+)/H(+) exchanger protein 2)
- nhx-9 (putative Na(+)/H(+) antiporter nhx-9)
- nkb-3 (Sodium/potassium-transporting ATPase subunit beta;putative sodium/potassium-transporting ATPase subunit beta-3)
- osm-7 (uncharacterized protein)
- pat-12 (Protein pat-12)
- pat-2 (Integrin alpha pat-2)
- pat-4 (Integrin-linked protein kinase homolog pat-4)
- pcp-1 (Putative serine protease pcp-1)
- pept-1 (Peptide transporter family 1)
- prdh-1 (Proline dehydrogenase 1, mitochondrial)
- ptb-1 (RRM domain-containing protein)
- ptr-23 (SSD domain-containing protein)
- R07E3.1 (Papain family cysteine protease;Pept_C1 domain-containing protein)
- ram-2 (Nematode cuticle collagen N-terminal domain-containing protein)
- ras-1 (R-RAS related)
- rfip-1 (FIP-RBD domain-containing protein)
- rpl-11.2 (Large ribosomal subunit protein uL5B)
- rpl-23A.1 (Large ribosomal subunit protein uL23A)
- rrc-1 (GTPase-activating protein rrc-1)
- saeg-1 (Suppressor of activated egl-4 protein 1)
- sams-1 (putative S-adenosylmethionine synthase 1)
- sdha-1 (Succinate dehydrogenase)
- sem-4 (Spalt-like protein sem-4)
- set-30 (MYND-type domain-containing protein)
- slc-25A10 (Mitochondrial dicarboxylate carrier)
- sma-5 (Mitogen-activated protein kinase sma-5;Protein kinase domain-containing protein)
- snf-11 (Transporter)
- snf-12 (Sodium-dependent transporter snf-12)
- snf-3 (Sodium- and chloride-dependent betaine transporter)
- soc-2 (Leucine-rich repeat protein soc-2)
- svh-2 (Tyrosine-protein kinase receptor svh-2)
- tag-343 (RNA polymerase II-associated factor 1 homolog)
- tax-6 (Serine/threonine-protein phosphatase 2B catalytic subunit)
- tnc-2 (Troponin C)
- tni-1 (Troponin I 1)
- tni-3 (Troponin I 3)
- tni-4 (Troponin I 4)
- tnt-3 (TropoNin T;Troponin T)
- tnt-4 (Troponin T, skeletal muscle)
- trak-1 (HAP1 N-terminal domain-containing protein)
- twk-18 (TWiK family of potassium channels protein 18)
- twk-8 (Potassium channel domain-containing protein)
- uig-1 (PH domain-containing protein;Protein vav)
- unc-112 (Protein unc-112)
- unc-15 (Paramyosin)
- unc-27 (Troponin I 2)
- unc-36 (Voltage-dependent calcium channel unc-36)
- unc-43 (Calcium/calmodulin-dependent protein kinase II association-domain domain-containing protein;Calcium/calmodulin-dependent protein kinase type II)
- unc-49 (Gamma-aminobutyric acid receptor subunit beta;Neur_chan_memb domain-containing protein;Neurotransmitter-gated ion-channel ligand-binding domain-containing protein;Neurotransmitter-gated ion-channel transmembrane domain-containing protein;uncharacterized protein)
- unc-52 (Basement membrane proteoglycan;Basement membrane-specific heparan sulfate proteoglycan core protein;Ig-like domain-containing protein)
- unc-54 (Myosin-4)
- unc-68 (Ryanodine receptor)
- unc-82 (Protein kinase domain-containing protein)
- unc-83 (KASH domain-containing protein;Nuclear migration protein unc-83)
- unc-87 (Protein unc-87)
- unc-89 (Muscle M-line assembly protein unc-89)
- unc-96 (CRE-UNC-96 protein)
- unc-98 (Zinc finger protein unc-98)
- vha-12 (V-type proton ATPase subunit B 1)
- vha-14 (V-type proton ATPase subunit D)
- vha-16 (V-type proton ATPase subunit)
- vha-20 (Renin receptor-like C-terminal transmembrane spanning segment domain-containing protein)
- vha-5 (V-type proton ATPase 116 kDa subunit a 2)
- wah-1 (Pyr_redox_2 domain-containing protein)
- Y47G6A.19 (Zinc carboxypeptidase A 1)
- ZC190.4 (SAM domain-containing protein)
- ZC434.9 (ShKT domain-containing protein)
- zipt-13 (Zrt (ZRT), Irt- (IRT-) like Protein Transporter)

Set: heart contraction (GO:0060047)
